GMEB2 (glucocorticoid modulatory element binding protein 2)
Homo sapiens, ChEA3 tissue library, fibroblast

Content: genes co-expressed with the factor in samples of this tissue

Co-expressed genes (300):
UPF1, U2AF2, LSM14B, SENP3, SART1, RTEL1, LMNB2, DHX37, NELFB, BAG6, ARFGAP1, CLUH, TAOK2, SCRIB, INTS1, PPP6R1, CTB-50L17.10, PSMD3, DCAF15, CEP131, CENPB, FZR1, GRK2, ARHGEF1, PRKCSH,
OGFR, REXO1, ZNF787, EIF4G1, CAPN15, LLGL1, SRRT, AXIN1, DGKZ, OGDH, PTBP1, LEMD2, SYMPK, RPTOR, ZNF653, PLCG1, SNRNP70, CSNK1G2, SF3A2, DIDO1, PRRC2A, UBTF, STRN4, DNM2, SCAF1,
ANAPC2, CMTR1, LONP1, H1-10, RAVER1, TELO2, ATXN7L3, CLPTM1L, ZNF205, EIF3B, PHRF1, MTA2, ATAD3A, CCAR2, CLASRP, GCN1, VARS1, ERF, MTA1, PES1, SMG5, RIC8A, NACC1, PLCB3, NEURL4,
RPS6KA4, MOGS, RAB35, NDOR1, TRIM28, GNA11, FLII, MYO9B, SND1, USP5, PACSIN2, PFKL, CEP170B, FLNA, CNOT3, HGS, SF1, EDC4, CARM1, SPINDOC, STK11, DHX38, POLD1, INO80E, GANAB,
EXOC7, DDB1, DAPK3, INCENP, CACTIN, MYH9, GIPC1, SLC2A4RG, HIRA, XAB2, YKT6, SLC39A7, PPP1R12C, FBXL19, LRRC59, SYDE1, AP2A1, EEF2, AKT1, ZNF598, DNAJC5, GTF2H4, MCM3AP, KIFC1, HNRNPUL1,
KHSRP, CDC37, TYK2, ZNF512B, ZNF646, BLTP2, DDX23, ARHGDIA, XPO6, FXR2, ILF3, KLF16, TMEM259, RNF40, MCM2, HNRNPUL2-BSCL2, ACIN1, PPP5C, FSCN1, VCP, TRAF7, RCC1L, ALYREF, HNRNPL, CDC42BPB,
SLC4A2, CNTROB, INPPL1, GLYR1, PIEZO1, ATP13A1, CTDP1, RBM42, PNPLA6, CLPTM1, POFUT1, RRBP1, BCAR1, GNB2, APH1A, P4HB, IRAK1, ATXN2L, TAF4, RAB11FIP3, SGTA, MARK2, ACTN4, TSC22D4, PPAN,
EHBP1L1, RABL6, DGCR2, LRRC45, RANGAP1, CIC, H2AX, MED25, SUPT6H, KMT2B, CASKIN2, BAHD1, GRK6, ZBTB12, PPP1R9B, SBNO2, LIG1, CLSTN1, E2F1, DHX16, CTNNA1, CLCN7, NOC2L, THOP1, NUMA1,
E2F4, SLC16A3, KIF7, GTF2F1, MAP2K2, TRIO, NOL6, MEPCE, KLC2, SRC, VAV2, SCYL1, KIFC3, ATG2A, QSOX2, SAFB, NPLOC4, USF2, MGRN1, TRRAP, HDGF, SUPT5H, MED24, GATAD2A, PRPF6,
GNAS, CHMP4B, TRABD, UBA1, PTPA, PPP6R2, ADRM1, MBD3, LRFN4, HDLBP, PRR12, CCHCR1, ZC3H18, DHX34, PRPF19, MAP7D1, INTS15, PRKACA, UBALD1, SNRNP200, TLN1, TOP3A, PRPF8, RTEL1-TNFRSF6B, RAB5C,
TBC1D10B, TEKTIP1, ZNF316, DDX39B, MINK1, CTBP1, LMNB1, PCNX3, DLST, CANT1, SH3GLB2, NONO, MAPKAPK2, ZNF282, WDR1, HNRNPAB, ATAD3B, NIBAN2, PKN1, CHTF8, SEC61A1, LMF2, GNAI2, MPRIP, PEX5,
CNNM3, RECQL4, TXNDC5, STIP1, AP3D1, PLEKHM2, DVL1, CHERP, PTOV1, PIP4K2B, ANKRD52, GAK, RBM10, NSUN2, PTMS, AP2A2, TRAPPC10, CDH24, HCFC1, ZNF865, MLLT1, RHOT2, ZNF777, LZTR1, PKM
